Organism: Homo sapiens
Source: ChEA3 tissue library, skin
Content: genes co-expressed with the factor in samples of this tissue

Co-expressed genes (300):
MNX1 POU4F1 C1QL4 LBX1 GPC5 HMX1 ZNF768 RPS2 RHOXF1P3 BARHL2 HEY1 GATA4 E2F6P4 CDX2 HOXD13 NKX2-5 PDX1 HOXB9 DHFR PRDM13 CLEC4F AMOT CSNK1E HAPLN2 RFPL4AP1
H2AB1 RP11-973N13.2 NKAIN1P1 CH507-254M2.5 SPDYC CLUHP10 RP11-496I2.7 OR51A8P DEFT1P2 NECAP1P1 RP11-408E5.6 RP6-24A23.6 SHISA8 RP11-38O23.7 CYP2C44 ZNF703 RP11-554D14.4 ACTL9 CRYGD PNLIPRP2 OR12D1 MTND1P4 RP11-97F8.1 OLIG2 CCDC42
KB-226F1.5 FECHP1 RP11-359P18.8 RP11-434D2.8 AC009969.1 RADX AC097499.2 LRRC45 FLYWCH1P1 RP11-12D5.2 GXYLT1P2 GSTA6P RP11-583F24.4 DEFB126 MTCO3P2 RP11-61G24.1 BMP15 COL6A4P2 AC152010.1 OR52P2P RP11-323I14__A.1 MTND5P40 SPINK2 NKX6-1 RP11-585F1.8
SDR42E1P5 MAZ RPL7P3 VN1R6P RNF40 OR52B1P RP11-691F15.1 ALLC CICP16 PKN3 ACTL7B CROCCP1 TRAV1-1 SPINT3 GDI1 AVPR1B GBX1 SPMIP7 IRS4 IGHV7-81 GAPDHP54 RGS21 CDC25A EXO1 SMIM45
RP1-85D24.1 TOPORSLP AL121657.4 FAM50A MYADML2 RP11-501M7.1 TEKT5 CDT1 SPATA31D3 CEP131 OR2A4 DUX4L19 ZNF503 RP11-345F18.1 MYBL2 AK2 PARP1 IGLCOR22-1 HDGFL1 DUX4L18 RP11-1081L13.3 RECQL4 RP11-846F4.11 MLNR RP11-1E11.1
LIG1 FEN1 SLC4A9 RP11-857B24.2 HDAC1 RPRM RP11-598D12.4 P2RX2 RAX USP1 HAND1 UROC1 RP11-22B23.1 IGLVIVOR22-1 PDXP HIGD1AP13 RPS4X ESX1 RPL39 DDX12P NEURL4 C2orf72 CHTF18 FAM27E2 ALKAL1
C20orf202 NKX2-4 HMGB3P13 H1-0 GNAT3 HMGCLL1 GSTM3P1 RBMXL2 RBBP7 CTD-2501O3.2 RPA1 SNRNP70 RAC3 CHCT1 CSPG5 BPIFA3 TM4SF5 WIZP1 DUX4L33 SGSM3 ENO1P2 EMD PTCHD3P2 CDC7 OR2B8
POLD1 MTND1P5 CST5 ELOA3P CTD-2027G2.1 OR5AC4P AC103564.6 RP11-118M12.2 RP11-640A1.4 HLA-S CHMP1AP1 FTH1P27 AP000567.27 RP11-690C23.5 SIGLEC21P RP11-109E12.4 RP11-44N17.2 IL27 OR51A9P RP11-955H22.4 MTND5P4 UTS2R IGHVIII-20-2 SNAPC5P1 RP11-505P4.5
RP11-503I22.2 CLUHP8 ADAM24P RP11-278C7.2 DEFB113 OR4A2P OR7E86P AC005178.1 FAM90A8 RP11-77B22.1 RP11-539D10.2 RP11-496I2.5 RP11-776A13.2 SERPINA2 NRGN HMGN1 C19orf81 DUX4L17 FBXL21P RP11-495P10.4 CICP18 GUCY2GP TEKTL1 RP13-395E19.4 RESP18
MANEAL TAS2R2 PPP1R8 PRKCSH OR4H12P RASGEF1C ADIG OR5AC1 CALM3 RP11-536C10.19 WDR6 LHB RP11-179D22.1 ZCCHC12 RP11-242C24.3 OR52I1 CPSF1 SLC6A18 REXO1L12P RTEL1 HIRIP3 RP11-452K20.1 MCM2 SRSF9 CTBP2P6
VARS2 NEUROD4 CYP4F32P SLAIN1 PRPF19 FIGLA EEF1G CIMAP1D SLC9B1P4 VN1R5 OR8A1 DHX30 LYPD8 ATP6V0E2 CEACAM16 SSRP1 RHOXF1P1 DRD5 OR2T2 FSCB SPATA31D2P HSPE1P16 FOXD4 CH17-13I23.2 POTEB3
LA16C-60H5.7 U2AF2 ZNF664 KHSRP CICP19 CDKN2A RFC5 THAP12P8 GAD2 CDC45 PRRC2A SF3B2 HOXD4 GLO1 DTL MDC1 EMX1 OR51C4P POLR3KP2 C1orf35 RP11-25D10.2 CDCA5 ANP32B TRIM50 RP11-768G7.1

Transcription factor: NKX3-2 (NK3 homeobox 2)
